HOXB2 (homeobox B2)
Homo sapiens, ChEA3 tissue library, retina

Content: genes co-expressed with the factor in samples of this tissue

Co-expressed genes (300):
HOXA7 HOXB4 HOXB3 HOXA4 ICAM5 APOBEC3C SLFN11 HOXB5 HOXA5 CLDN11 CD109 HOXB7 ADGRE5 HTATIP2 AC096921.2 ABCC4 HMSD FOXL1 GCNT7 ARID3A HOXC9 SECTM1 ALDH1L2 PLAU FERMT1
CTD-2522E6.4 HOXB6 GNL3L RPL31P58 ANXA2R RP11-629O1.3 SFTPA2 IL18R1 TNFSF18 PRKAA1 KDELR3 HMGN1P2 RP11-87N3.6 SLC1A5 CD37 RP11-686G8.1 OSMR SFTPA1 RP1-315G1.1 THSD4 CCDC68 HOXD11 AL049758.2 AL356585.1 AL356585.2
COX6CP1 PPARG LAMB3 HOXD9 PLEK2 RELB RP11-1029M24.4 PTGS1 EIF3FP1 RP11-343C2.10 CTC-421K24.1 SLC16A5 HOXA6 CRIP1 DENND3 HELZ2 SOCS1 NSUN2 CYBA GPRC5D CCNJP2 RP11-429A20.2 CAVIN3 RP11-15E18.5 FDPSP7
SFN IL27RA MRPS21P9 GOLPH3 HOXD10 RP5-1041C10.3 EREG TARS1 ASLP1 WNT7B FRMD8 C20orf144 BLZF2P RP11-75A9.3 AK3P5 FAM133CP CITED4 AKIRIN1P2 KIRREL1 KLRC3 NDUFA9P1 BARHL1 RP11-383F6.1 SNRPGP5 BICC1
TRANK1 GALNS BAIAP2L1 LBX2 SKAP2 ADGRG6 PRRX2 FOXF1 RPL17P40 LRP5L FDX1P1 ZNF217 H2AB3 CGAS BIRC3 SHC1 AREG ITGB3 CDC42P1 IL17C RBPMSLP AKR1B1 CLDN1 ADAT1 TNFAIP2
TYMP PSORS1C2 TRIO HOXD8 ZNF587P1 LY6E COL6A2 RP1-168P16.3 RP3-408N23.4 RP13-26D14.2 RP11-1021N1.1 AC007919.19 HAVCR1 CD248 GALNT5 S100A11 TRPV2 IRAK2 MFSD1P1 RP11-182I10.1 PDZK1IP1 COL6A3 SNAI2 RP11-129B9.2 IER3
PGAM1P7 MYEOV RBP5 CDC25B ECE1 RPS6KA1 KLRC2 RBBP8P1 HBD NDUFA3P1 BANF1P1 RP1-224A6.8 ICAM1 HSPE1P26 CLIP2 RAB3D CT62 RP11-269G24.8 CTC-479C5.11 SLC38A2 ASIP PAX2 HNF1B ABCC3 PAX8
AC013444.1 RIPOR3 TNFRSF10A CEP72 TNFRSF11B RGS17P1 RP11-84A14.6 TIMD4 RP11-5P18.1 RP11-501C14.7 RP11-403I13.10 RPL23AP2 NNMT RP5-1049G16.4 MOB3C KIAA0930 CHRM2 U51561.1 HIGD1AP6 CAPG RIGI CD70 RP11-479G22.7 RP11-1029F8.1 FGFR4
CCL20 BTF3P6 HOXC6 AC012314.19 COL7A1 TINAGL1 STK10 CXCL1 AC016549.1 RP13-461N9.2 SHH H1-12P YBX1P8 MOCOS HOXA3 NFU1P2 POU5F1P5 RPS5P2 SBNO2 SMURF2 RP11-391L3.5 RP11-164H5.1 SLCO4A1 RPS3P2 ANPEP
TRIM25 EFNA1 COX6B1P3 DRC10 NCOA3 RP1-308E4.1 RP11-709A23.2 AC012362.3 S100A6 SH3BP1 AC013410.1 SERPIND1 TNF CTA-313A17.2 RP11-161H23.10 SERBP1P4 MRPL42P6 IFNGR2 AL589743.1 KRT18P5 AIMP1P2 EGFR HSD17B10 RAPGEF3 RBMS2
CDCP1 CXCL2 PSMD10P1 DUXAP9 VWDE RP11-314N13.10 DUXAP8 HMGB2P1 NDUFB5P2 TXLNA COLGALT1 OTULIN EMILIN1 AC083855.5 ZNFX1 ULBP1 GART ATP6V0E1P1 RP13-492C18.2 HHEX RIMKLBP1 HORMAD1 RP4-800G7.3 ZC3H12A TNC
RARRES2P6 RPL4P6 PLP2 MTG2 JAK1 TP53TG5 MRGPRF AADACL2 DFFA CBS RP4-560B9.6 RPL7P57 RP11-686D22.7 WDR70 ARHGEF34P TCL1B RP11-231N9.1 KLRC4 RP11-404P21.9 RP11-252A24.8 ZFP64 RP11-356I18.1 ACTL11P RP11-613C6.4 PAQR7
